# anaplastic thyroid carcinoma

Organism: Homo sapiens
Source: Rat Genome Database disease ontology annotations
Evidence codes: EXP inferred from experiment; IEP expression pattern; ISO sequence orthology

A thyroid gland carcinoma that is composed of undifferentiated cells.

Genes annotated directly (3):
- CBX7 (chromobox 7): IEP PMID:18701502; IEP PMID:19706751; ISO PMID:18701502
- MIR21 (microRNA 21): IEP PMID:20956945
- SOD2 (superoxide dismutase 2): EXP from CTD PMID:15887859

Identifier: DOID:0080522
Synonyms: anaplastic thyroid cancer; anaplastic thyroid cancers; anaplastic thyroid carcinomas; thyroid gland anaplastic carcinoma; thyroid gland undifferentiated (anaplastic) carcinoma
Parent terms: is a thyroid gland carcinoma
